# Bacteriochlorophylls

Organism: Homo sapiens
Source: DSigDB
Evidence: text mining of abstracts

Genes named with it (4):
- HSD17B6 (hydroxysteroid 17-beta dehydrogenase 6): PMID 23386973, 21833865, 23820336, 20801074, 24769479, 21833861
- LHX2 (LIM homeobox 2): PMID 21137426, 21385000, 20837095, 24953833, 22659614, 23650855
- OPTN (optineurin): PMID 21181557, 22457093, 23867748, 23283234, 22383054
- PLOD1 (procollagen-lysine,2-oxoglutarate 5-dioxygenase 1): PMID 23590586, 22897312, 20340122, 21388114, 20099080, 20572715
